Organism: Homo sapiens
Source: Harmonizome dataset Pathway Commons Protein-Protein Interactions
Set type: interacting protein
Association: protein-protein associations from low-throughput or high-throughput protein-protein interaction data
Measurement: association by data aggregation

Genes (15):
- CSDE1 (cold shock domain containing E1)
- USP47 (ubiquitin specific peptidase 47)
- ATP6V1B2 (ATPase H+ transporting V1 subunit B2)
- TAF1 (TATA-box binding protein associated factor 1)
- DIABLO (diablo IAP-binding mitochondrial protein)
- RANBP6 (RAN binding protein 6)
- RBM12 (RNA binding motif protein 12)
- TSC22D1 (TSC22 domain family member 1)
- ATP6V1H (ATPase H+ transporting V1 subunit H)
- GMPPA (GDP-mannose pyrophosphorylase A)
- MAX (MYC associated transcriptional regulator X)
- PDE3A (phosphodiesterase 3A)
- UBC (ubiquitin C)
- JUP (junction plakoglobin)
- LMNA (lamin A/C)

Gene list: GMPPB
GDP-mannose pyrophosphorylase B. This gene is thought to encode a GDP-mannose pyrophosphorylase. The encoded protein catalyzes the conversion of mannose-1-phosphate and GTP to GDP-mannose, a reaction involved in the production of N-linked oligosaccharides. Alternatively spliced transcript variants encoding distinct isoforms have been described. [provided by RefSeq, Jan 2009] (NCBI Entrez Gene Database, 29925)
Link: http://www.ncbi.nlm.nih.gov/gene/29925
